Notch receptor processing (GO:0007220)
Drosophila melanogaster, FlyEnrichr library GO Biological Process 2018

Set type: genes annotated to a Gene Ontology biological process

Genes (15):
rb hbs car cm Psn dx kuz dor aph-1 g lt amx Nct Rab5 pen-2
